Organism: Mus musculus
Source: Gene Ontology annotations
Aspect: biological process
Evidence codes: IBA biological aspect of ancestor; IDA direct assay; IEA electronic annotation; IMP mutant phenotype; ISO sequence orthology; ISS sequence or structural similarity

Genes annotated directly (8):
- Appl1 (adaptor protein, phosphotyrosine interaction, PH domain and leucine zipper containing 1): involved in, IEA
- Appl2 (adaptor protein, phosphotyrosine interaction, PH domain and leucine zipper containing 2): involved in, IEA
- Cd47 (CD47 antigen (Rh-related antigen, integrin-associated signal transducer)): involved in, ISO
- Csk (c-src tyrosine kinase): involved in, IBA; ISO; IEA
- Plscr1 (phospholipid scramblase 1): involved in, ISS; ISO
- Plscr2 (phospholipid scramblase 2): involved in, ISO
- Pten (phosphatase and tensin homolog): involved in, ISO
- Rabgef1 (RAB guanine nucleotide exchange factor (GEF) 1): acts upstream of or within, IMP PMID:15235600; IDA (regulates Fc receptor mediated stimulatory signaling pathway) PMID:17341663

Further genes annotated to more specific terms (6):
Cd226, Lyn, Ptprc, Ptprj, Rap1a, Rapgef1

GO term: regulation of Fc receptor mediated stimulatory signaling pathway
Any process that modulates the rate, frequency or extent of the Fc receptor mediated stimulatory signaling pathway..
Identifier: GO:0060368
Synonyms: regulation of Fc receptor mediated stimulatory signalling pathway
Parent terms: is a regulation of signal transduction; is a regulation of immune response
Regulates: regulates Fc receptor mediated stimulatory signaling pathway
Child terms with annotated genes: positive regulation of Fc receptor mediated stimulatory signaling pathway (7); negative regulation of Fc-gamma receptor signaling pathway involved in phagocytosis (1)
